# EMX2 (empty spiracles homeobox 2)

Organism: Homo sapiens
Source: ChEA3 tissue library, lung
Content: genes co-expressed with the factor in samples of this tissue

Co-expressed genes (300):
SLC4A1, ZNF66, SLC25A48, FAM76A, RPS3AP46, MTHFD2P1, KLLN, SCUBE1, CDKL1, GPLD1, CELF4, GPR35, CELF5, DPP6, LYPD4, AC091493.1, EFR3B, USF1, SLC26A4, PPIL6, SFI1, GCM1, BROX, RP11-503N18.5, SLC30A7,
RPS2P45, AMER3, CTD-2062F14.2, SULT1A1, TTC39C, ALG14, SERAC1, DSTNP1, DAW1, HMGN1P14, AC083899.1, BPNT1, SUZ12P1, ZNF578, LRRC37A, BAG4, MDGA2, CPEB1, RND2, ZSWIM1, KXD1, OPRK1, RSRC1, FBXL17, TRIM72,
CCNC, ZNF268, PPM1N, PPARA, GPATCH2, ABC7-42418200C9.1, HTATSF1P1, ZNF284, HINT3, NIFKP4, RP5-994D16.11, FGF18, ZNF333, FMR1, BCDIN3D, SYCP3, LRRC4C, ZNF414, CYCSP35, PCNX2, PCDHGB6, ADNP, CCNDBP1, PCDHB1, USP27X,
DCUN1D3, DPF3, KCNJ3, FOXB1, CNR2, PGBD4, RP11-451G4.2, SDC3, MSX1, IBA57, SIX3, CSF2RA, ANKS4B, PTGIR, RHD, SRGAP2B, SENP2, ENPP1, GRM3, RP11-350G24.2, SYT12, LLNLF-187D8.1, ANKRD13D, FAM110B, UBTFL11,
ZNF286B, RP11-628J14.1, RP1-34L19.1, RP11-123C21.2, LGI1, TIMM50, ICA1L, NKX3-1, NOVA1, KLHL30, RAD52, RP11-334E6.2, ZNF652, FGF8, RP11-113I24.1, OR8B5P, CACNA1A, ACVR2A, PRCP, RP11-324H7.1, MYH7B, CNKSR2, GPR85, FAM234B, RP11-43P5.1,
BCL10, FKBP9P1, TOX4, KB-1980E6.2, IL1RAPL1, RNF150, DR1, MON1B, AC002429.5, ZNF280B, SLC2A4, ARID3A, RP11-93O17.2, U2AF1L4, HAUS5, AC074141.3, AFMID, RP11-354K4.1, METTL16, ANKS1B, ZNF285, MYOG, PEAK3, MARVELD3, ARIH1,
KIF3B, SLITRK1, KIAA1210, TCEANC, BAP1, ELAVL3, MEMO1, FAM110D, MAPKBP1, SLC60A2P1, PDGFA, AC008686.1, SLC17A8, SPMIP5, RP5-928E24.4, DCLRE1C, HS3ST3B1, SSH1, ZNF320, GDPGP1, ZNF688, RP11-473P24.2, FADS3, MS4A10, RSKR,
ADAMTS18, FGF12, SYT14, FANCD2, TRIM41, ACVR2B, MIA2, EBF1, ASGR1, PDE11A, SEC63P2, SHROOM1, FOXP2, PIGX, RP3-455H14.1, ARHGAP44, CT55, TNFRSF13C, CTD-2299E8.1, DNAJB5P1, ADRB1, CTD-2369P2.10, GRIA4, ZNF483, MIGA1,
PPIAL4G, RPLP0P2, ADPRHL1, RIPPLY3, NR6A1, AC000367.1, TIAL1, SKIDA1, KBTBD7, PAK5, MOGAT3, AC004386.4, CDH4, DLX6, CICP27, ZNF546, ATP8A2, AC073055.2, RP11-703I16.3, PRKN, RP11-820K3.2, TBR1, GPR83, MIR9-1HG, RP1-296G17.3,
ERCC4, LILRA5, CAMK2B, UBTFL9, TMPRSS11B, PAX5, POM121L9P, NEK8, NMD3, FBXO48, MS4A2, OR8B7P, GABBR2, SPATA17, CACNA1E, ZNF492, COMMD4, NOG, CRB1, SCLY, MIR1915HG, ARK2C, KCNMB4, RBFOX3, TEDDM1,
NPAS3, LMO3, ZC2HC1C, TMEM41A, GAN, LPIN3, SLITRK2, IL5RA, CACNG2, ZNF570, ZNF969P, MICA, DNASE1, FIS1, SIAE, H2BC26, RAB2B, CFAP251, KIN, RP4-569D19.5, TRIM59, STAR, WIPF3, PLAG1, DAAM1,
EEF1A1P31, NTNG1, TWIST1, SCRG1, SPATA4, CNGB1, AC013470.6, MOBP, IFNL3P1, TIPE1, RRN3P3, FUT2, RASA4B, RPGRIP1, GCNT4, RNASEH2B, RP11-480O10.2, NUGGC, WNT3, PLD5, RP11-484L7.1, TTI2, CCL16, TCEANC2, PCDH9
